Wolff-Parkinson-White syndrome
Saccharomyces cerevisiae S288C, Alliance of Genome Resources disease annotations

A form of ventricular pre-excitation characterized by a short PR interval and a long QRS interval with a delta wave. In this syndrome, atrial impulses are abnormally conducted to the HEART VENTRICLES via an ACCESSORY CONDUCTING PATHWAY that is located between the wall of the right or left atria and the ventricles, also known as a BUNDLE OF KENT. The inherited form can be caused by mutation of PRKAG2 gene encoding a gamma-2 regulatory subunit of AMP-activated protein kinase.

Identifier: DOID:384
Synonyms: anomalous atrioventricular excitation; anomalous A-V excitation; anomalous ventricular excitation syndrome; Auriculoventricular Accessory Pathway Syndrome; False Bundle-Branch Block Syndrome; Ventricular Pre-Excitation with Arrhythmia
Parent terms: is a heart conduction disease; is a congenital heart disease; is a Pre-Excitation Syndromes
Evidence codes: IEA electronic annotation; IMP mutant phenotype; ISS sequence or structural similarity

Associated genes (2):
- MYO1 (myosin 1): implicated via orthology, IEA based on MYH6 (Hsa)
- SNF4 (AMP-activated serine/threonine-protein kinase regulatory subunit SNF4): implicated via orthology, IEA based on PRKAG2 (Hsa), Prkag2 (Mmu) | implicated, IMP PMID:18474591; ISS based on PRKAG2 (Hsa) PMID:18474591
